Organism: Homo sapiens
Source: ENCORI (starBase), predicted sites supported by Argonaute CLIP-seq

Targets (2743):
AAK1, AAMP, AASDHPPT, ABAT, ABCA1, ABCC5, ABCE1, ABHD13, ABHD14B, ABHD2, ABHD5, ABI2, ABL1, ABL2, ABT1, AC012184.2, AC015813.2, AC026464.6, AC073612.1, AC074143.1, AC087721.2, AC093884.1, AC114490.1, AC118553.2, AC124312.1,
AC244197.3, ACADM, ACADSB, ACAP2, ACBD5, ACD, ACER3, ACIN1, ACOX1, ACP1, ACSL4, ACSL6, ACTR1A, ACTR2, ACTR3, ACVR1B, ACVR2B, ACVRL1, ADAM10, ADAM19, ADAM9, ADAMTS1, ADAMTS5, ADAMTS9, ADAR,
ADARB1, ADAT2, ADD1, ADGRD1, ADGRF5, ADGRL2, ADI1, ADIPOR1, ADIPOR2, ADO, AEBP2, AEN, AFF1, AFF3, AFF4, AFG2A, AFP, AGFG1, AGFG2, AGO1, AGO2, AGPAT3, AHCTF1, AHCYL1, AHCYL2,
AHNAK, AHRR, AIDA, AK4, AKAP11, AKAP5, AKAP9, AKIRIN1, AKR7A2, AKTIP, AL035461.3, AL121758.1, AL135905.2, AL139011.2, AL139300.1, AL163636.1, AL445524.2, AL445685.3, ALDH1A3, ALDH9A1, ALG13, ALG2, ALG6, ALPK3, ALPP,
AMD1, AMER2, AMMECR1, AMPD2, AMPD3, ANAPC11, ANGEL2, ANKFY1, ANKH, ANKIB1, ANKRA2, ANKRD1, ANKRD11, ANKRD12, ANKRD13C, ANKRD17, ANKRD28, ANKRD29, ANKRD33B, ANKRD34A, ANKRD40, ANKRD50, ANKRD52, ANKRD9, ANKS1A,
ANLN, ANO5, ANO6, ANP32E, ANXA2, AP001273.2, AP001931.2, AP002990.1, AP1G1, AP1S1, AP1S2, AP1S3, AP2B1, AP3D1, AP4S1, AP5B1, AP5M1, AP5S1, APBB2, APBB3, APCDD1, APEX2, API5, APLN, APOOL,
APP, APPBP2, APPL1, AQP3, AQP4, ARCN1, AREL1, ARF1, ARF5, ARF6, ARFGEF3, ARHGAP1, ARHGAP12, ARHGAP18, ARHGAP29, ARHGAP35, ARHGAP42, ARHGAP5, ARHGEF11, ARHGEF18, ARHGEF3, ARID4A, ARID4B, ARIH2, ARL1,
ARL13B, ARL4A, ARL4C, ARL5A, ARL5B, ARL6IP5, ARL8A, ARLN, ARMC8, ARMCX1, ARMH3, ARNT2, ARPP19, ARRDC1, ARSB, ARSJ, ASAP2, ASB1, ASB7, ASF1A, ASPH, ASXL2, ATAD2, ATAD2B, ATE1,
ATF2, ATF5, ATF6, ATG101, ATG12, ATG14, ATG16L1, ATG2A, ATG2B, ATG5, ATL3, ATP11A, ATP13A3, ATP1B1, ATP1B3, ATP2A2, ATP2B1, ATP2B2, ATP2B4, ATP6V0B, ATP6V0E1, ATP6V1B2, ATP6V1D, ATP6V1G1, ATP8B1,
ATPAF1, ATRAID, ATXN1, ATXN1L, ATXN3, ATXN7, AVL9, AXL, AZIN1, B2M, B4GAT1, BACH1, BAG1, BAHD1, BAMBI, BAZ2A, BBIP1, BBX, BCAS2, BCAT1, BCL10, BCL11B, BCL2L1, BCL2L11, BCL2L2,
BCL7B, BCL9L, BCLAF1, BCOR, BECN1, BET1, BFAR, BHLHE41, BICC1, BICD2, BID, BLNK, BLOC1S5-TXNDC5, BMAL2, BMP2, BMP2K, BMP6, BMPR2, BNC2, BNIP2, BNIP3L, BOD1L1, BPNT2, BRD1, BRI3BP,
BRMS1L, BRWD1, BSCL2, BTAF1, BTBD1, BTBD10, BTBD3, BTBD7, BTF3, BTG1, BTG2, BTG3, BTN3A1, BUB1, BUD23, C11orf58, C11orf71, C12orf75, C18orf32, C19orf12, C19orf47, C1orf21, C2CD2, C2orf69, C3orf38,
C3orf52, C5orf22, C5orf24, C6orf120, C6orf141, C6orf62, C9orf40, CA12, CAAP1, CAB39, CABLES1, CACNA1E, CACNA2D1, CACUL1, CADM2, CALCOCO2, CALD1, CALM1, CALU, CAMK2D, CAMK2N2, CAMLG, CAMSAP2, CAMTA1, CAMTA2,
CAND1, CANX, CAPN15, CAPN2, CAPN7, CAPRIN1, CAPRIN2, CAPZA2, CARD8, CARHSP1, CARNMT1, CASP2, CASP3, CASP7, CASP8, CAV1, CAV2, CAVIN2, CBFB, CBL, CBR4, CBX1, CBX2, CBX5, CBX8,
CCDC137, CCDC14, CCDC186, CCDC25, CCDC50, CCDC6, CCDC71L, CCDC86, CCDC88A, CCDC93, CCN2, CCNB1, CCND1, CCND2, CCNE2, CCNF, CCNG2, CCNI, CCNJ, CCNT2, CCP110, CCPG1, CCS, CCSAP, CCSER2,
CCT2, CD109, CD164, CD200R1, CD274, CD2AP, CD46, CD59, CD69, CDC123, CDC23, CDC25A, CDC27, CDC37L1, CDC40, CDC42BPA, CDC42BPB, CDC42SE1, CDC42SE2, CDC50A, CDC5L, CDC73, CDCA4, CDCA7, CDH1,
CDIN1, CDK17, CDK2AP1, CDK2AP2, CDK6, CDK8, CDKN1A, CDS2, CDT1, CDYL2, CEBPB, CEBPD, CEBPZOS, CELF2, CELSR2, CELSR3, CEMIP, CEMIP2, CENPF, CENPQ, CEP120, CEP164, CEP170, CEP192, CEP350,
CEP43, CEP44, CEP57, CEP97, CERCAM, CERK, CERS2, CERS6, CETN3, CFL2, CGA, CGNL1, CHAF1A, CHD1, CHD2, CHD4, CHD5, CHD6, CHD9, CHIC1, CHML, CHMP3, CHRAC1, CHRM2, CHST11,
CHSY1, CHTOP, CHURC1, CIAPIN1, CIB2, CIC, CILK1, CIP2A, CIRBP, CIT, CITED2, CKAP2, CKAP4, CLASP1, CLDN11, CLDN12, CLDND1, CLIC4, CLIP4, CLOCK, CLPX, CLSTN1, CLUH, CMKLR1, CMPK1,
CMTM4, CMTM6, CMTR2, CNEP1R1, CNNM4, CNOT12, CNOT4, CNOT6, CNOT6L, CNOT7, CNOT8, CNR1, COA5, COG3, COG8, COIL, COL1A1, COL1A2, COL4A2, COMMD3, COMMD6, COPS2, COPS8, COQ10B, COQ2,
COQ7, CORO1C, COX11, COX20, COX7A2L, CPD, CPEB2, CPEB3, CPEB4, CPNE1, CPOX, CPPED1, CPS1, CPSF2, CPSF6, CRCP, CREB1, CREB3L2, CREB5, CREBBP, CREBL2, CREBRF, CRIM1, CRK, CRLS1,
CROT, CRY2, CRYBG1, CRYBG3, CSDE1, CSF1, CSGALNACT1, CSNK1A1, CSNK1G3, CSNK2A1, CSRNP1, CSRNP3, CSTF2T, CTCF, CTDSPL, CTDSPL2, CTNNA1, CTNND1, CTSA, CTSB, CTSS, CUL1, CUL3, CUL4B, CX3CL1,
CXCL6, CXCL8, CYB561D1, CYB5B, CYB5R5, CYBRD1, CYLD, CYP20A1, CYP26B1, CYP7B1, CYTIP, DAAM1, DAB2, DARS1, DAZAP2, DBN1, DBT, DCAF8, DCBLD2, DCK, DCP2, DCTN5, DCTN6, DCUN1D3, DCUN1D4,
DDAH1, DDHD1, DDHD2, DDI2, DDIAS, DDOST, DDX17, DDX19A, DDX20, DDX21, DDX3X, DDX5, DDX6, DEDD, DEF8, DEK, DENND10, DENND11, DENND1A, DENND1B, DENND4A, DENND5A, DENND5B, DENND6A, DEPDC1,
DERL1, DERL2, DESI2, DFFA, DGKE, DGKQ, DHCR24, DHDDS, DHTKD1, DHX33, DICER1, DIDO1, DIP2B, DIP2C, DLC1, DLGAP1, DMD, DMRTA2, DMTF1, DMWD, DMXL1, DNAJB5, DNAJB6, DNAJB9, DNAJC10,
DNAJC27, DNAJC5, DNASE2, DNM1L, DNM3, DNMT3B, DNPH1, DOCK4, DOCK5, DOCK9, DORIP1, DPH1, DPH6, DPP8, DPP9, DPY19L1, DPY19L4, DPYSL2, DSEL, DSN1, DSP, DST, DSTYK, DUSP16, DUSP2,
DUSP22, DUSP3, DUSP4, DUSP6, DYM, DYNC1LI2, DYNLRB1, DYNLT1, DYRK1A, DYRK2, E2F1, E2F2, E2F3, E2F5, E2F6, ECE1, ECI2, EDA2R, EDEM1, EDIL3, EEA1, EEF1G, EEF2, EEF2K, EEIG1,
EFCAB14, EFNA1, EFNA3, EFNB1, EFNB2, EFR3A, EGFR, EGLN1, EGLN3, EGR3, EHD3, EID2B, EIF2AK2, EIF2S1, EIF4A2, EIF4E2, EIF4EBP2, EIF4G2, EIF4G3, EIF4H, EIF5, EIF5A2, EIF5B, ELAVL2, ELK3,
ELK4, ELMO1, ELOA, ELOVL6, EMC10, EMCN, EML1, EMSY, ENAH, ENC1, ENO1, ENO2, ENPP5, ENSA, ENTPD4, ENTPD5, ENTPD7, EP300, EPAS1, EPDR1, EPHA4, EPHA5, EPHA7, EPHB4, EPM2AIP1,
EPRS1, EPS15L1, ERAP1, ERBB3, ERBIN, ERC1, EREG, ERGIC2, ERH, ERI1, ERLIN2, ERO1A, ESR1, ESYT1, ETF1, ETNK1, ETS1, ETV1, EXOSC3, EXPH5, EXTL3, EYA4, EZH1, EZH2, F11R,
F2R, F2RL1, F3, FAAP24, FADS1, FAF2, FAM107A, FAM107B, FAM110B, FAM117A, FAM135A, FAM13A, FAM13B, FAM168A, FAM169A, FAM177A1, FAM199X, FAM219B, FAM222B, FAM3A, FAM3C, FAM53B, FAM8A1, FAM91A1, FAS,
FASTK, FASTKD2, FASTKD3, FAT4, FBH1, FBLIM1, FBLN1, FBN1, FBN2, FBXL3, FBXL5, FBXO10, FBXO21, FBXO22, FBXO28, FBXO31, FBXO32, FBXO9, FBXW11, FBXW2, FCF1, FCHO2, FCHSD2, FCMR, FCRLA,
FECH, FEM1B, FEM1C, FERMT2, FEZ2, FGA, FGD4, FGFR1, FHIP2A, FHIP2B, FICD, FIGN, FIGNL1, FITM2, FJX1, FKBP14, FKBP1A, FKTN, FLOT2, FLRT2, FLRT3, FLVCR1, FMNL2, FMNL3, FN1,
FN3KRP, FNBP1L, FNBP4, FNDC3A, FNDC3B, FOLR1, FOSL1, FOSL2, FOXA1, FOXC1, FOXD1, FOXF1, FOXF2, FOXG1, FOXJ2, FOXJ3, FOXK1, FOXK2, FOXN3, FOXO1, FOXP1, FOXP4, FOXQ1, FOXRED2, FRAT2,
FRMD4A, FRMD6, FRMPD4, FRS2, FRYL, FSTL1, FUBP1, FUCA2, FURIN, FXR1, FYCO1, FYRD1, FZD2, FZD3, FZD4, FZD5, FZD6, FZD7, G3BP1, GAB1, GABPB1, GABPB2, GABRA1, GABRA4, GAK,
GALNT2, GALNT4, GAN, GAP43, GARS1, GATA3, GATA6, GATAD1, GATD1, GBF1, GBP3, GCA, GCC2, GCNT2, GCNT4, GDF11, GEMIN4, GEN1, GGT7, GID4, GIGYF1, GIGYF2, GIMAP8, GINM1, GINS1,
GINS4, GIPC2, GIT2, GJA1, GK, GK5, GKAP1, GLCE, GLO1, GLRA3, GLRX, GMCL1, GMDS, GMEB1, GMFB, GNA12, GNAI1, GNAQ, GNAS, GNB1, GNB4, GNB5, GNE, GNG12, GNL3L,
GNPDA2, GNPTAB, GNS, GOLGA1, GOLGA7, GOLGB1, GOLIM4, GOLM1, GOLM2, GOLPH3, GOLPH3L, GOSR1, GOSR2, GPAM, GPATCH11, GPATCH2, GPATCH2L, GPBP1, GPCPD1, GPD2, GPN3, GPR107, GPR137B, GPR137C, GPR157,
GPR176, GPR37, GPR63, GRAMD1A, GRB10, GRB2, GRHL2, GRIN2A, GRK3, GTF3C4, GTPBP10, GTPBP2, GUCY1A1, GULP1, GXYLT1, H2AZ2, H3C2, H6PD, HABP4, HACD3, HAPSTR1, HAUS2, HAUS8, HBP1, HCCS,
HCLS1, HDAC3, HDGF, HDIP1, HEATR5A, HECA, HECTD2, HEG1, HELZ, HELZ2, HERC1, HERC4, HIC2, HIF1A, HIF1AN, HIP1R, HIPK1, HIPK2, HIPK3, HK1, HK2, HMBOX1, HMGA1, HMGA2, HMGB1,
HMGB3, HMGN4, HMOX1, HNRNPH2, HNRNPL, HNRNPU, HNRNPUL2-BSCL2, HOMER2, HOOK3, HOXB3, HOXD13, HP1BP3, HSD17B7, HSPA8, HSPB6, HSPH1, HTD2, HTR2A, HTRA2, HYCC1, HYCC2, ICMT, IDH1, IDS, IFIT5,
IFNAR1, IFNAR2, IFNGR1, IFRD2, IGF1R, IGF2BP1, IGFBP3, IGFBP5, IGFBP7, IGSF3, IKBIP, IKBKB, IL17RD, IL1RAP, IL6ST, ING3, INHBA, INHBE, INIP, INO80D, INPP5F, INPPL1, INSIG2, INTS5, INTS6,
IP6K1, IPCEF1, IPMK, IPO5, IPO7, IPO8, IPO9, IQCK, IQGAP1, IQGAP2, IQSEC1, IQSEC2, IRF1, IRF2BP2, IRF4, IRF9, IRX3, ISCU, ITCH, ITFG1, ITGA2, ITGA4, ITGB1, ITGB8, ITM2C,
ITPKB, ITPR2, ITPRID2, ITPRIP, ITPRIPL2, JADE1, JAK1, JAM3, JARID2, JCAD, JMY, JOSD1, JPT1, JRK, JRKL, JUNB, KANK1, KANK2, KAT6A, KATNAL1, KAZN, KBTBD2, KBTBD8, KCMF1, KCNE4,
KCNJ10, KCNJ8, KCNK1, KCTD12, KCTD20, KCTD9, KDELR2, KDM2A, KDM5A, KDM5B, KDM6B, KHDRBS1, KHNYN, KIAA0232, KIAA0513, KIAA0930, KIAA1143, KIAA1191, KIF11, KIF13A, KIF14, KIF1A, KIF1B, KIF20A, KIF23,
KIF3B, KIF3C, KIF5A, KIF5B, KIF5C, KIRREL1, KLC1, KLF10, KLF11, KLF3, KLF6, KLF9, KLHDC10, KLHL12, KLHL15, KLHL2, KLHL20, KLHL21, KLHL23, KLHL24, KLHL28, KLHL31, KLHL36, KLHL8, KMT2A,
KMT2B, KMT2C, KMT2D, KMT2E, KMT5B, KPNA1, KPNA2, KPNA3, KPNA4, KRABD5, KRT10, KTI12, KTN1, L1CAM, L2HGDH, LAGE3, LAMC1, LAMP1, LAMP2, LAMP3, LAMTOR1, LAMTOR5, LANCL2, LAPTM4A, LAPTM4B,
LARP1, LARP1B, LARP4B, LASP1, LATS2, LBH, LBR, LCLAT1, LCOR, LCORL, LCP1, LDLR, LDLRAD3, LDLRAD4, LDLRAP1, LEPROT, LEPROTL1, LHFPL2, LHFPL6, LHX4, LIF, LIMA1, LIMCH1, LIMD1, LIMK1,
LIMS1, LIN28B, LIN7B, LIN7C, LINGO1, LIPT1, LITAF, LIX1L, LMAN1, LMBR1, LMNB1, LONP2, LONRF2, LPCAT3, LPGAT1, LPIN1, LPP, LPXN, LRBA, LRCH1, LRIG1, LRP1, LRP2, LRP8, LRPAP1,
LRRC20, LRRC57, LRRC58, LRRTM2, LSM11, LSM12, LSS, LTBP2, LTV1, LUC7L, LUC7L3, LUZP1, LXN, LYPD6, LYRM2, LYSMD1, LYSMD3, LZIC, M6PR, MACF1, MACIR, MACROH2A2, MAF, MAF1, MAFG,
MAGEF1, MAK16, MAL2, MAML2, MAN1A2, MAN1C1, MANBA, MAP1LC3B, MAP3K1, MAP3K12, MAP3K14, MAP3K2, MAP3K20, MAP3K3, MAP3K5, MAP3K7, MAP3K9, MAP4K3, MAP7, MAP9, MAPK1, MAPK1IP1L, MAPK4, MAPK7, MAPK8,
MAPK8IP2, MAPK9, MAPRE1, MAPRE2, MAPRE3, MARCHF6, MARCHF7, MARCHF8, MARCKS, MARK1, MARS1, MAST2, MASTL, MAT2A, MAT2B, MATCAP2, MBD2, MBD5, MBNL1, MBNL2, MBNL3, MBOAT2, MBP, MBTPS1, MBTPS2,
MCC, MCF2L, MCFD2, MCL1, MCM3, MDFIC, MDM4, MEAK7, MECP2, MED12L, MED13, MED13L, MED17, MED23, MED7, MEF2A, MEF2D, MEGF9, METAP1, METTL14, METTL2B, METTL4, MEX3C, MEX3D, MFAP3L,
MFF, MFN1, MFN2, MFSD8, MGAT4A, MGRN1, MGST1, MICU3, MID1, MIDEAS, MIDN, MIER1, MIER2, MIER3, MIGA1, MIMS1, MINDY2, MINDY3, MINK1, MIOS, MIS12, MKI67, MKLN1, MKNK2, MKRN1,
MLLT1, MLLT10, MLLT11, MLLT6, MLXIP, MME, MMP2, MMP3, MMRN2, MN1, MOB1A, MOB1B, MOB3A, MON2, MORF4L1, MORF4L2, MOSMO, MOSPD2, MPDZ, MPHOSPH8, MPZL2, MRE11, MRGBP, MRI1, MRPL17,
MRPL19, MRPL24, MRPL43, MRPS10, MRPS16, MRPS25, MRTFB, MSANTD4, MSI2, MSL1, MSL2, MSMO1, MSTO1, MTCL2, MTDH, MTERF4, MTF1, MTFMT, MTHFD1L, MTHFD2, MTMR12, MTMR2, MTMR3, MTMR9, MTPAP,
MTPN, MTURN, MVK, MXI1, MYADM, MYCBP, MYCL, MYCN, MYL12A, MYLIP, MYNN, MYO19, MYO1E, MYO5A, MYO5C, MYO9A, MZT1, N4BP2, NAA30, NAA40, NAA50, NABP1, NACC2, NAGK, NAMPT,
NANOS1, NAP1L5, NAPA, NAPEPLD, NAV2, NBEA, NBEAL1, NBEAL2, NBL1, NCAPD2, NCEH1, NCK2, NCKAP1, NCKAP5, NCOA1, NCOA3, NCOA5, NCOA7, NCR3LG1, NDEL1, NDRG4, NEBL, NECTIN4, NEDD4, NEDD4L,
NEDD9, NEFH, NEK6, NEK8, NEMP1, NEO1, NETO2, NEU3, NFAT5, NFATC2IP, NFE2L1, NFE2L2, NFIA, NFIB, NFIC, NHLRC2, NHLRC3, NHS, NHSL3, NIBAN1, NIBAN2, NID1, NIN, NIPA1, NIPAL1,
NKIRAS1, NKIRAS2, NKTR, NKX3-1, NLK, NMD3, NOL4L, NOL9, NOTCH2, NPAS2, NPAT, NPC1, NPEPL1, NPHP3, NPLOC4, NPM1, NPNT, NPTN, NPTX1, NPY1R, NR2C1, NR2C2, NR3C1, NR4A2, NR4A3,
NR5A2, NRARP, NRAS, NRBF2, NRBP1, NRIP1, NSD1, NSD2, NT5DC3, NT5E, NTM, NTN1, NTN4, NUAK1, NUBP1, NUCB1, NUCKS1, NUDT3, NUFIP2, NUP107, NUP155, NUP160, NUP205, NUP210, NUP214,
NUP43, NUP50, NUP58, NUP62, NUP98, NUS1, NUSAP1, NXF1, NXPE3, OAS2, OCIAD1, OCRL, OGA, OIP5, OLA1, OLIG1, ONECUT2, OPALIN, ORAI1, ORMDL3, OSBP, OSBP2, OSBPL10, OSBPL11, OSBPL8,
OSTM1, OTUD1, OTUD3, OTUD4, OTULIN, OTX1, OXA1L, OXR1, OXSR1, P2RX4, P4HA3, PABIR2, PABPC4L, PACS1, PAFAH1B1, PAFAH1B2, PAG1, PAICS, PAK6, PALLD, PAM, PAN3, PANK1, PANK2, PANK3,
PANX1, PAPOLA, PAPOLG, PAQR5, PARD6B, PARP12, PARP14, PATL1, PAWR, PAX6, PBK, PBRM1, PBX1, PBX3, PBXIP1, PCBP2, PCDHA1, PCDHA10, PCDHA11, PCDHA12, PCDHA13, PCDHA2, PCDHA3, PCDHA4, PCDHA5,
PCDHA6, PCDHA7, PCDHA8, PCDHA9, PCDHAC1, PCDHAC2, PCID2, PCMTD1, PCNP, PCNX1, PCYT1A, PDCD10, PDCD1LG2, PDCD6-AHRR, PDE3B, PDE4A, PDE4B, PDE4DIP, PDE7A, PDF, PDGFB, PDGFC, PDGFRA, PDHX, PDIA3,
PDK3, PDK4, PDLIM5, PDPK1, PDPN, PDPR, PDRG1, PDS5A, PDZD11, PDZD8, PEAK1, PECAM1, PEG10, PELI1, PELO, PERP, PEX19, PEX5, PEX5L, PFKFB3, PFKP, PFN2, PGAP1, PGM2L1, PGP,
PHACTR2, PHACTR4, PHAF1, PHC3, PHF1, PHF23, PHF6, PHIP, PHLDB2, PHLPP2, PHTF2, PHYHIPL, PIAS2, PIGK, PIGM, PIGY, PIK3C2A, PIK3R1, PIKFYVE, PIP4K2A, PIP4K2C, PITPNA, PITX1, PKD1, PKD2,
PKIA, PKMYT1, PKN2, PKNOX1, PLAG1, PLAGL2, PLAU, PLCB1, PLCXD3, PLEKHA1, PLEKHA3, PLEKHA8, PLEKHB1, PLEKHB2, PLEKHO2, PLK3, PLPP1, PLPP3, PLS1, PLSCR3, PLSCR4, PLXDC2, PLXNA1, PLXNA2, PLXND1,
PMAIP1, PMP22, PNKD, PNMA8A, PNP, PNPLA4, POC1B-GALNT4, POFUT1, POGK, POGLUT3, POGZ, POLD3, POLE3, POLQ, POLR2F, POLR3G, POLR3K, POMT2, PON2, POPDC1, POU2AF1, POU2F1, POU3F2, PPARA, PPARD,
PPIB, PPIG, PPM1A, PPM1G, PPM1L, PPP1CB, PPP1CC, PPP1R12A, PPP1R12B, PPP1R15B, PPP1R21, PPP1R26, PPP1R3B, PPP1R9A, PPP2CA, PPP2R2A, PPP2R3A, PPP3CA, PPP3CB, PPP3R1, PPP4R1, PPP4R2, PPP4R3B, PPP6C, PPP6R1,
PPP6R2, PPP6R3, PPT1, PRCC, PRCP, PRDM2, PREX1, PREX2, PRICKLE2, PRKAA1, PRKAB2, PRKACA, PRKACB, PRKAG2, PRKAR1A, PRKAR2A, PRKAR2B, PRKCH, PRKD3, PRKDC, PRKX, PRMT2IP, PRNP, PROSER3, PROX1,
PRP4K, PRPF4, PRPF40A, PRR14L, PRR15, PRRG1, PRRG4, PRRT3, PRRX1, PRUNE2, PRXL2A, PRXL2C, PSAT1, PSD, PSD3, PSEN1, PSME3, PSME3IP1, PSMG2, PTAR1, PTBP1, PTBP3, PTEN, PTGER4, PTGES3,
PTGFRN, PTK2, PTK2B, PTP4A1, PTP4A2, PTPDC1, PTPN1, PTPN12, PTPN2, PTPN3, PTPN4, PTPRB, PTPRD, PTPRE, PTPRF, PTPRN2, PTPRT, PTPRZ1, PUDP, PUM2, PURA, PURB, PVR, PXDN, PXK,
PXYLP1, PYURF, QKI, QNG1, QSOX2, R3HDM1, RAB10, RAB11A, RAB11FIP1, RAB11FIP4, RAB11FIP5, RAB12, RAB18, RAB1A, RAB21, RAB22A, RAB23, RAB31, RAB33B, RAB35, RAB3B, RAB4A, RAB5B, RAB5C, RAB8B,
RABEP1, RABGAP1, RABGAP1L, RACGAP1, RAD1, RAD17, RAD21, RAD23B, RAD51AP1, RAF1, RAI14, RALA, RAMAC, RAN, RANBP2, RAP1B, RAP2A, RAP2B, RAP2C, RAPGEF1, RAPGEF2, RAPGEF5, RAPGEFL1, RAPH1, RASA1,
RASA2, RASD1, RASGEF1A, RASGRF2, RASL11B, RASSF5, RB1, RB1CC1, RBBP7, RBBP9, RBFOX2, RBL1, RBL2, RBM12, RBM12B, RBM15B, RBM20, RBM34, RBM38, RBM7, RBMS1, RBPJ, RBPMS, RBSN, RC3H1,
RC3H2, RCAN3, RCCD1, RCE1, RCOR1, RECK, REEP1, REEP3, REEP5, RELL1, RERE, REST, RETREG3, REV3L, REXO1, RFC3, RFFL, RFK, RGL1, RGMB, RGS2, RGS4, RGS5, RHEBL1, RHOA,
RHOC, RHOF, RHOT1, RICTOR, RIMS1, RIT1, RLIM, RMDN3, RMND1, RMND5A, RNASE4, RNASEH2B, RNASEL, RND3, RNF128, RNF13, RNF141, RNF145, RNF149, RNF150, RNF19A, RNF215, RNF216, RNF217, RNF24,
RNF34, RNF38, RNF4, RNF6, RNH1, RNMT, RNPC3, RNPS1, ROCK2, RORA, RORC, RP2, RPA2, RPIA, RPL15, RPL17-C18orf32, RPL22, RPL27A, RPN1, RPP14, RPRD2, RPS10-NUDT3, RPS27A, RPS6KA2, RPS6KA4,
RPS6KA5, RRAGD, RRAS2, RRM2, RRN3, RRP15, RSBN1, RSF1, RSL1D1, RSL24D1, RSRC2, RSRP1, RSU1, RTCA, RTF2, RTN2, RUFY1, RUFY2, RUNDC1, RUNX1, RUNX3, RYBP, S100A11, S100A16, S100A4,
S1PR1, S1PR3, SACS, SAFB2, SALL1, SAMD10, SAMD12, SAMD8, SAMD9L, SAMTOR, SAP30BP, SAR1A, SAR1B, SARAF, SASH1, SASH3, SATB2, SCAF8, SCAMP1, SCAMP2, SCAMP5, SCARA5, SCARB2, SCCPDH, SCD,
SCML1, SCML2, SCYL2, SDC1, SDC2, SDCBP, SDE2, SDHAF2, SEC11A, SEC14L1, SEC16A, SEC22C, SEC23A, SEC23IP, SEC62, SELENOI, SEMA3C, SEMA4B, SEMA4C, SEMA6A, SEMA7A, SENP1, SENP5, SEPTIN11, SEPTIN2,
SEPTIN7, SEPTIN8, SEPTIN9, SERBP1, SERINC1, SERP1, SERPINE1, SERPING1, SERTAD2, SERTM1, SESN2, SESN3, SET, SETD2, SETD5, SETD7, SF3A1, SFMBT1, SFRP1, SFT2D2, SFXN2, SFXN5, SGK3, SGMS1, SGMS2,
SGPL1, SGTB, SH2B3, SH3BGRL2, SH3BP4, SH3BP5, SH3D19, SH3GL3, SH3GLB1, SH3PXD2A, SHANK2, SHCBP1, SHE, SHMT2, SHOC2, SHPK, SHTN1, SIK1, SIK2, SIK3, SIKE1, SIN3B, SIRPA, SIRT3, SKI,
SKIDA1, SKIL, SLAIN2, SLC10A7, SLC11A2, SLC12A2, SLC12A7, SLC16A10, SLC16A6, SLC16A9, SLC17A5, SLC17A7, SLC1A2, SLC22A23, SLC23A2, SLC24A3, SLC25A13, SLC25A27, SLC25A36, SLC25A43, SLC25A44, SLC29A2, SLC2A13, SLC2A3, SLC2A4,
SLC2A4RG, SLC30A1, SLC30A10, SLC30A7, SLC31A1, SLC33A1, SLC35A3, SLC35A5, SLC35D1, SLC35F1, SLC35F5, SLC36A1, SLC38A1, SLC38A2, SLC39A10, SLC39A14, SLC39A6, SLC39A9, SLC40A1, SLC41A1, SLC43A3, SLC45A4, SLC46A3, SLC48A1, SLC4A7,
SLC50A1, SLC5A3, SLC60A2, SLC67A2, SLC6A8, SLC71A1, SLC7A11, SLC7A2, SLC7A5, SLC7A6, SLC8A1, SLC9A2, SLC9A6, SLC9D1, SLF2, SLITRK5, SLK, SLMAP, SLTM, SMAD2, SMAD3, SMAD4, SMAD5, SMAD6, SMAD7,
SMARCA5, SMARCC1, SMARCD2, SMC1A, SMG1, SMG7, SMIM14, SMOC1, SMOC2, SMURF1, SNAP23, SNAPC3, SNRK, SNRPD1, SNRPN, SNTB1, SNTB2, SNX11, SNX12, SNX16, SNX17, SNX25, SNX27, SNX30, SNX8,
SNX9, SOBP, SOCS4, SOCS6, SOCS7, SOD2, SORL1, SORT1, SOS1, SOWAHC, SOX12, SOX4, SOX7, SP1, SP4, SPAG9, SPARC, SPART, SPATA7, SPATS2, SPECC1L, SPIN4, SPOPL, SPRED1, SPRING1,
SPRY4, SPTAN1, SPTBN1, SPTLC1, SPTLC2, SPTY2D1, SQSTM1, SRCIN1, SRD5A1, SREBF1, SREK1, SRFBP1, SRGAP1, SRPK1, SRSF1, SRSF10, SRSF11, SRSF12, SRSF2, SRSF6, SRXN1, SS18L1, SSH1, SSH2, SSR1,
SSR2, SSU72, SSX2IP, ST3GAL1, ST3GAL2, ST6GAL1, ST6GALNAC3, STAM2, STARD10, STARD3NL, STARD4, STAT1, STAT3, STC1, STC2, STK10, STK11, STK17B, STK24, STK35, STK38, STMN1, STOM, STRADB, STRIP1,
STRIP2, STRN, STRN3, STT3B, STX16, STX16-NPEPL1, STX6, STXBP5, STYX, SUCO, SUDS3, SUGP2, SULF2, SUMF1, SURF4, SUSD6, SV2A, SVIL, SYAP1, SYBU, SYK, SYNCRIP, SYNE2, SYNGR3, SYNJ2BP,
SYNM, SYNPO2, SYT16, SYT17, TACC1, TADA2B, TAF4B, TAF5L, TAF6, TAF7, TAGAP, TAL1, TANC1, TANC2, TANK, TAOK1, TAOK2, TAOK3, TARBP1, TATDN2, TAX1BP1, TBC1D15, TBC1D17, TBC1D2, TBC1D20,
TBC1D24, TBC1D32, TBC1D8, TBC1D9, TBCEL, TBL1X, TBL1XR1, TBX19, TBX3, TCF12, TCF3, TCF4, TCF7L1, TCF7L2, TEAD1, TEDC2, TEK, TENT5A, TENT5B, TENT5C, TERF2IP, TES, TET1, TET2, TET3,
TFAM, TFPI, TFPI2, TGFB1I1, TGFBI, TGFBR1, TGFBR2, TGFBR3, TGFBRAP1, TGIF2, TGOLN2, THAP1, THAP2, THBD, THBS2, THEM4, THRA, THRB, THSD4, THUMPD1, TIA1, TIGAR, TIMM10, TIMM10B, TIMM17A,
TIMMDC1, TIMP2, TIMP3, TIPARP, TIPRL, TJP1, TLCD3A, TLCD4, TLE1, TLE4, TLN2, TM2D2, TMBIM6, TMCC1, TMED5, TMED8, TMEM100, TMEM106B, TMEM123, TMEM127, TMEM131L, TMEM138, TMEM167A, TMEM168, TMEM170A,
TMEM185B, TMEM200C, TMEM242, TMEM243, TMEM245, TMEM25, TMEM255A, TMEM256-PLSCR3, TMEM267, TMEM33, TMEM35B, TMEM50B, TMEM64, TMEM68, TMEM70, TMEM9B, TMF1, TMOD2, TMPO, TMT1A, TMX3, TNFAIP1, TNFAIP3, TNFRSF10B, TNFRSF10D,
TNFRSF1B, TNFRSF21, TNFSF11, TNKS2, TNPO1, TNRC6A, TNRC6B, TNRC6C, TNS3, TOLLIP, TOMM20, TOPORS, TP53, TP53INP1, TPM1, TPM3, TPM4, TPRG1L, TRAM1, TRAM2, TRAPPC10, TRAPPC14, TRAPPC3, TRIB3, TRIM13,
TRIM22, TRIM3, TRIM33, TRIM36, TRIM37, TRIM4, TRIM71, TRIM8, TRIOBP, TRIP10, TRIP11, TRNP1, TRPM7, TRPS1, TRRAP, TSC1, TSC22D1, TSC22D2, TSC22D3, TSG101, TSHZ3, TSKU, TSLIG2, TSPAN12, TSPAN13,
TSPAN14, TSPAN9, TSPYL1, TSR1, TTC9, TTL, TTLL5, TTPAL, TUBD1, TUSC2, TVP23B, TVP23C, TWF1, TXLNA, TXN, TXNDC12, TXNDC5, TXNIP, TYW3, U2SURP, UBA52, UBC, UBE2B, UBE2D1, UBE2D3,
UBE2E2, UBE2Q2, UBE2V2, UBE2W, UBE2Z, UBE3A, UBE3C, UBE4A, UBL4A, UBN2, UBQLN1, UBQLN4, UBR1, UBR3, UBR5, UBTF, UBXN2A, UBXN4, UBXN7, UEVLD, UGCG, UGDH, UGP2, UHMK1, UHRF2,
ULK1, UNC93B1, UNG, UNK, UNKL, UPF3B, URGCP, URI1, USF3, USP12, USP16, USP21, USP24, USP25, USP28, USP3, USP30, USP31, USP32, USP33, USP34, USP37, USP42, USP44, USP46,
USP54, UTP11, UTP23, UTRN, VANGL1, VASH1, VAV3, VCL, VCPKMT, VDAC1, VEGFA, VEZF1, VGLL3, VHL, VKORC1L1, VLDLR, VMA12, VMA21, VPS13A, VPS13C, VPS13D, VPS26A, VPS29, VRK1, VTA1,
WAC, WASF2, WASF3, WDFY2, WDFY3, WDR1, WDR26, WDR33, WDR36, WDR37, WDR43, WDR82, WEE1, WFS1, WIPF2, WIZ, WNK1, WNK3, WNT5A, WWC2, WWP2, XBP1, XIAP, XPNPEP3, XRCC2,
XRCC6, XRN1, XRRA1, YAF2, YAP1, YES1, YME1L1, YOD1, YPEL2, YTHDC1, YTHDF1, YTHDF3, YWHAB, YWHAQ, YWHAZ, YY1, ZBTB14, ZBTB18, ZBTB20, ZBTB33, ZBTB34, ZBTB37, ZBTB4, ZBTB41, ZBTB43,
ZBTB47, ZBTB5, ZBTB7A, ZBTB8A, ZC3H12C, ZC3H14, ZC3H6, ZC3H7B, ZCCHC14, ZCCHC2, ZDHHC1, ZDHHC17, ZDHHC20, ZDHHC21, ZDHHC9, ZFAND3, ZFHX3, ZFHX4, ZFP1, ZFP36L1, ZFP36L2, ZFP82, ZFP91, ZFPM2, ZFYVE16,
ZFYVE21, ZFYVE26, ZFYVE9, ZHX2, ZIC5, ZKSCAN1, ZKSCAN5, ZKSCAN8, ZMAT3, ZMIZ1, ZMPSTE24, ZMYM2, ZMYND11, ZMYND8, ZNF106, ZNF107, ZNF12, ZNF134, ZNF148, ZNF18, ZNF180, ZNF2, ZNF200, ZNF202, ZNF207,
ZNF217, ZNF236, ZNF239, ZNF260, ZNF264, ZNF275, ZNF280B, ZNF282, ZNF292, ZNF3, ZNF318, ZNF320, ZNF337, ZNF354B, ZNF367, ZNF383, ZNF385A, ZNF395, ZNF417, ZNF444, ZNF445, ZNF451, ZNF468, ZNF473, ZNF483,
ZNF484, ZNF496, ZNF503, ZNF512B, ZNF516, ZNF554, ZNF566, ZNF587, ZNF597, ZNF614, ZNF621, ZNF624, ZNF625, ZNF627, ZNF638, ZNF652, ZNF680, ZNF681, ZNF695, ZNF697, ZNF70, ZNF704, ZNF714, ZNF717, ZNF724,
ZNF738, ZNF776, ZNF789, ZNF791, ZNF800, ZNF805, ZNF823, ZNF827, ZNF850, ZNFX1, ZNRF2, ZRANB1, ZSCAN25, ZWINT, ZXDA, ZXDB, ZYG11B, ZZZ3

microRNA: hsa-miR-106a-5p
